Organism: Homo sapiens
Source: Harmonizome dataset HMDB Metabolites of Enzymes
Set type: metabolite
Association: protein-metabolite associations by manual literature curation
Measurement: association by literature curation

Genes (77):
LYPLA2, LRAT, PLA2G1B, PLCD3, PCTP, PLA2G2C, SCGB1A1, PEMT, MOGAT2, PLA2G15, ABCB4, PLD2, ATP8B4, PEBP4, PLA2G2A, PLD4, PITPNM2, PLA2G2E, ATP11A, PLA2G12B, LYPLA1, ATP9A, PCYT1B, ATP8B1, PEBP1,
PLA2G3, PLSCR2, PLA2G4D, ATP10B, PLA2G10, LCAT, PCYT1A, ATP8A2, CEPT1, PLSCR3, PLA2G12A, ATP11B, PITPNM3, ATP10D, PITPNA, PLSCR5, PNPLA6, PLA2G5, PLD6, SGMS2, ATP11C, SGMS1, PLA2G4B, LPCAT3, PLA2G2F,
LPCAT2, PLD1, PLA2G4E, BDH1, PLA2G4F, CHPT1, LPCAT1, PLA2G4A, PLA2G6, ATP10A, PLA2G2D, PITPNM1, PLTP, PLSCR1, ATP8B2, ATP8B3, PITPNB, APOA5, PTDSS1, ATP8A1, PLB1, CLC, PLD3, CHKA, PLA2G4C,
ARFGAP1, PLSCR4

Gene list: PC(20:1(11Z)/22:2(13Z,16Z))
Link: http://www.hmdb.ca/metabolites/HMDB08317
